# ZBTB7C (zinc finger and BTB domain containing 7C)

Organism: Homo sapiens
Source: ChEA3 tissue library, prostate
Content: genes co-expressed with the factor in samples of this tissue

Co-expressed genes (300):
MYZAP, WFDC2, KRT23, DUOXA1, FOXQ1, DTX4, EPHX3, TACSTD2, NECTIN4, NR1D1, SGPP2, VGLL1, DUOX2, GRHL1, RP11-314N13.10, ZNF750, TMPRSS4, KLF5, NCCRP1, SDCBP2, MAP3K8, ELF3, KRT13, GALNT5, FA2H,
DEFB1, PIK3IP1, GPX2, CEACAM5, B4GALNT3, CEACAM1, GRHL3, MUC4, CLCA4, GGT6, FOXI2, KRT17P1, TTC9, GPRC5B, GAREM1, KRT4, CLDN4, APOL1, SLC14A1, DHRS9, ARRDC2, RASSF5, TGM5, CXCL17, RAPGEFL1,
PTPRH, SCGB1A1, SMAD3, SMCO2, CXCL16, LAYN, CEACAM6, CYP4F11, NDRG4, RGCC, MYO5B, GABRR2, OVOL1, TIAM1, AC069513.1, TRIM31, RHCG, IRAK2, MUC20, CYP4F12, VILL, SLC20A2, GRB7, SALL3, KRT17P2,
IFNGR2, MACC1, NR6A1, AKR1C1, MXD1, APOBEC3A, AC011513.3, DUOX1, DUOXA2, HLA-G, EVX2, PRSS22, LOXL4, GARIN4, AKR1C2, INPP1, ACE2, KRT15, LMO2, PPP4R4, ETS2, ETV6, MUC20P1, HCG4B, GCOM1,
CAPN14, GATA3, NTN4, ADGRF1, MAST4, PADI1, ABI1, CD55, CLIC6, HCAR3, WFDC6, TPSP2, IRF2, PDLIM4, SMIM5, NEURL3, DUSP5, KRTAP3-1, SLC25A28, RNASE7, CYP2AB1P, GABRE, DENND2C, CLDN1, PIM1,
FGFR2, ITGB8, RNF39, ALOX12, AC015688.3, GPRC5A, PLAAT2, B3GNT8, ELF1, CD40, PLEKHG6, NAV2, EDN1, GADD45A, LIPH, GABRP, HAPLN3, ADM, GLUL, EPS8L1, HCG4P11, DEDD2, TMPRSS11D, TJP2, TNFRSF21,
PGCKA1, VWA5A, TRAF6, PHYHIP, NDRG2, MPZL2, STAT5A, CASP1P2, CYP24A1, SCGB3A1, KPNA7, LYST, B3GNT3, ATP2B4, PSTPIP2, RP11-385D13.1, TMEM238L, SESTD1, TNFAIP3, PRDM1, ARHGAP23, SERPINB3, KRT16P3, SULT2B1, USP31,
RUNX2, KCNK1, RAB11FIP1, TRPV4, KLK10, KLF4, EGR4, IL1R2, BICD1P1, RARRES1, C3orf52, HBEGF, ANKRD22, HES1, IFFO2, MYH14, BMP2, WHAMM, CDC42EP4, PPL, A4GALT, HCG4P8, RESF1, AMN, LCN1P1,
PPP1R15A, BCL2, KRT78, CD59, AMPD3, N4BP1, CEACAM7, CAPN8, RP13-104F24.3, TRIM29, SMURF1, FBXW10B, UBD, PLBD1, LRRC8A, RIPK4, ITGA2, CX3CL1, GBP2, IER5, PGLYRP3, ASS1, GCSAM, ECM1, HLA-E,
RHOV, DHRS3, TJP3, NLRP7, SOX7, LCN2, LYPD3, HSPD1P21, PLCD1, SPNS2, CYP2A6, LGALS3, TMPRSS11A, AC234582.2, TNFAIP2, IGFBP3, EEIG1, INSYN1, ZDHHC13, CCL2, VSIG2, FOXN1, SRPX2, AQP3, CLCF1,
LIPM, HOXD13, SERTAD2, MMP7, SLC26A9, TMEM92, ITGAM, YPEL3, MAB21L4, FHIP1A, CDKN1C, DOCK9, ADGRF4, CD7, RAD51AP2, IL2RG, RP11-640B6.1, PISD, EYA2, IL20, XYLT1, VANGL2, TMBIM1, TRAF1, WARS1P1,
TPST2, DNAJC19P3, RIPK3, NFKBIA, GTF2IRD1, ARHGAP27, BACH2, MET, NOL4L, CPA6, ACSL5, MTSS1, ARHGAP21, PLAAT4, CDC50B, NOS2, TSPAN3, ABLIM1, CCL7, CH17-431G21.1, CWC25, S100P, PLEKHM1, CCDC146, ITPRIP
